NAGS
Homo sapiens, miEAA, miRTarBase mature

microRNAs (4):
hsa-miR-532-3p, hsa-miR-548c-3p, hsa-miR-6772-3p, hsa-miR-7106-3p
